CDC42EP5 (Homo sapiens): relations recorded in curated interaction databases

CDC42EP5 interacts with AR (BIND) [PMID 16137620]; ATF2 (BIND) [PMID 15546613]; BLVRA (BIND) [PMID 16137620]; CARM1 (BIND) [PMID 16137620]; CDC42 (BioGRID/HPRD) [PMID 10490598, 11035016]; CDC6 (BIND) [PMID 16109380]; CLDN11 (BIND) [PMID 15924147]; CREBBP (BIND) [PMID 15829968]; CTNNB1 (BIND) [PMID 15829968]; E2F4 (BIND) [PMID 11799067, 15525513, 15782160]; EP300 (BIND) [PMID 16137620]; ESR1 (IntAct/BioGRID) [PMID 31527615]; HMGA1 (BIND) [PMID 15924147]; JUN (BIND) [PMID 15546613]; KAT5 (BIND) [PMID 15829968]; MBD3 (BIND) [PMID 14633992]; MCM5 (BIND) [PMID 16109380]; MECP2 (BIND) [PMID 14633992]; MED1 (BIND) [PMID 16137620]; NCOA1 (BIND) [PMID 16137620]; NCOA2 (BIND) [PMID 16137620]; NCOA3 (BIND) [PMID 16137620]; ORC1 (BIND) [PMID 16109380]; ORC2 (BIND) [PMID 15910003, 16109380]; ORC4 (BIND) [PMID 16109380].
CDC42EP5 interacts with POLR2A (BIND) [PMID 15899964]; RBL2 (BIND) [PMID 15525513]; RUVBL1 (BIND) [PMID 15829968]; SEPTIN7 (HPRD) [PMID 11584266]; SERPINB13 (BIND) [PMID 15829968]; SP1 (BIND) [PMID 15838506]; TAF1 (BIND) [PMID 15899964, 15988478]; TBP (BIND) [PMID 16137620]; TP53 (BIND) [PMID 16009130]; TP73 (BIND) [PMID 15893728]; XRCC5 (BIND) [PMID 15910003].